Set: MP:0009890 cleft secondary palate
Species: Mus musculus
Database: Enrichr library MGI Mammalian Phenotype 2017
Set type: genes associated with a phenotype

Genes (96):
Sumo1 Tgfb2 Crebbp Skor2 Cacna1s Hand2 Kat6a Dhcr7 Irf6 Cask Bpnt2 Foxc2 Dph1 Inhba Fgf18 Flna Chrd Foxf2 Fras1 Kcnj13 Prdm16 Msx1 Sox9 Jmjd6 Dlx2
Efnb1 Eya1 Tbx1 Pkdcc Fgfr2 Zeb1 Sox5 Luzp1 Gab1 Crk Fst Itgav Ptch1 Fuz Shox2 Ryk Phc1 Wdr19 Rspo2 Slc32a1 Fign Rfng Tbx3 Tbx22 Ryr1
Sh3pxd2a Pdgfc Gad1 Ift88 Dlx5 Satb2 Pds5b Ednrb Ift172 Mn1 Pax9 Meox2 Tgfb3 Pitx1 Jag2 Gskip Tbx10 Pds5a Fgf9 Osr2 Col2a1 Chuk Snai2 Ror2 Adgra2
Prrx1 Tbx2 Runx2 Sim2 Kcnj2 Dlg1 Lhx8 Gsk3b Ccn2 Cdkn1c Grb2 Sfn Pdgfra Fgf10 Chd7 Hs2st1 Gli2 Ctnnbip1 Bnc2 Pak1ip1 Rad23b
